# quinol-cytochrome-c reductase activity

Organism: Homo sapiens
Source: Gene Ontology annotations
Aspect: molecular function
Evidence codes: IBA biological aspect of ancestor; IEA electronic annotation; IMP mutant phenotype; ISS sequence or structural similarity; NAS non-traceable author statement; TAS traceable author statement

Enables the transfer of a solute or solutes from one side of a membrane to the other according to the reaction: a quinol + 2 Fe(III)-cytochrome c = a quinone + 2 Fe(II)-cytochrome c + 2 H+(out).

Genes annotated directly (7):
- UQCRFS1P1 (ubiquinol-cytochrome c reductase, Rieske iron-sulfur polypeptide 1 pseudogene 1): enables, IEA
- MT-CYB (mitochondrially encoded cytochrome b): contributes to, IBA | enables, NAS PMID:6100559; IEA
- CYC1 (cytochrome c1): enables, IEA; ISS; IBA
- UQCRC1 (ubiquinol-cytochrome c reductase core protein 1): enables, TAS PMID:8407948
- UQCRFS1 (ubiquinol-cytochrome c reductase, Rieske iron-sulfur polypeptide 1): enables, IEA; ISS
- UQCR10 (ubiquinol-cytochrome c reductase, complex III subunit X): enables, NAS PMID:8592474
- UQCRH (ubiquinol-cytochrome c reductase hinge protein): enables, TAS PMID:2826252; IMP PMID:34750991

Complexes and other annotated entities (1):
- Mitochondrial respiratory chain complex III: enables, NAS PMID:28844695

Identifier: GO:0008121
Parent terms: is a electron transfer activity; is a proton transmembrane transporter activity; is a oxidoreduction-driven active transmembrane transporter activity; is a oxidoreductase activity, acting on diphenols and related substances as donors; is a active monoatomic ion transmembrane transporter activity
